# GPBP1 (GC-rich promoter binding protein 1)

Organism: Homo sapiens
Source: ChEA3 tissue library, liver
Content: genes co-expressed with the factor in samples of this tissue

Co-expressed genes (300):
RBM39, RSRC2, CHD2, INTS6L, MTF2, SF3B1, HNRNPH1, UBE2D3, NKTR, DDX3X, SENP6, TUT4, TIA1, SACM1L, CEP135, TRA2B, JMJD1C, DDX5, DNAJB6, CNOT2, GNAI3, MCTP2, BTAF1, ZNF207, OFD1,
CHORDC1, SFPQ, USP33, CLK1, CHD1, STK26, MARCHF7, DMTF1, RBM5, WAC, PTBP2, ZNF708, SMCHD1, ZEB2, USP25, MALT1, LNPEP, CENPC, SMG1, ZNF548, PPP4R3A, MARCHF6, PRPF39, PAPOLA, SP3,
PPP1R16B, ARHGEF7, ZC3H7A, SMG1P3, HNRNPC, ANKRD28, ATP2C1, IFRD1, NAA16, HSPH1, SRSF5, ZNF711, KMT2E, MACF1, ELF2, ZNF292, THOC2, OGA, FAR1, MATR3, ZNF419, YTHDC1, SMG1P1, UBA6, AP000769.1,
ARHGAP26, PAN3, FBXO11, SLC25A36, ZNF671, TCF4, ZNF431, KATNBL1, FAM13B, THOC1, KDM6A, RESF1, SRSF10, UBR1, REL, DPY19L3, UHRF2, MED17, MYLIP, HNRNPA2B1, SPART, TLE4, TOP2B, PDE7A, RSRP1,
PPP1R12A, MDM4, IVNS1ABP, PIKFYVE, NFKB1, GPATCH2L, AKAP10, MARK2P6, MYSM1, TEX10, ARIH1, DHX15, ARID4B, TENT2, ZC3HAV1, DNAJA4, USP34, SETX, ASXL1, DENND4A, HERC1, KMT2A, NT5C2, BLOC1S6, THUMPD1,
HP1BP3, HSF2, ANAPC4, PIAS1, ZNF211, RP11-39E3.4, STXBP3, ZNF160, CWC22, DNAJB14, SH2D4B, PPWD1, ANKRD36, EWSR1, NPIPB9, POLI, NPAP1P6, HIPK1, ZNF224, ATP8A1, FNBP4, AGTPBP1, CDK17, GPCPD1, RBBP6,
MSI2, SCAF11, FGFR1OP2, ZNF43, SEPTIN7, PWWP2A, CEP95, MEX3C, SOS1, CNEP1R1, CELF2, RAPGEF6, DDX52, RP11-631M6.3, ZNF93, SMC5, HSPD1, ZNF518B, ZNF136, HNRNPDL, ATAD2B, OSBPL8, ZNF266, AGO3, GOT2P1,
MTMR8, ARID1B, NR2C2, CAB39, STAB2, POLR2B, SMAD2, ZNF195, NUP98, PHTF1, ZBTB11, PDS5B, HSP90AA1, S100PBP, SREK1, LEMD3, NFE2L3, NAP1L4P1, ARGLU1, ZFP28, ZNF84, IQCB1, ZNF667, RP11-39E3.5, NPAT,
KDM4C, SMG1P5, ZNF626, SENP7, LSM14A, DOCK2, CAPZA1, REV3L, VPS8, HOOK3, DNAJC10, BIRC2, RICTOR, DYRK1A, SYNRG, ZNF227, SLC9A6, ZNF549, CASP3, ATF2, STK38, TPP2, RP11-43D4.2, CPAP, RSBN1,
EXOC1, RFX3, ESCO1, ZNF14, CNKSR3, GLCCI1, CLDND1, OGT, ZRANB3, SUPT20H, PIK3CG, ZNF432, NEDD1, DZIP3, PKN2, SMARCAD1, ZBTB34, BEX4, ALG13, LRBA, DCP2, ZNF354A, WDR48, ZNF614, MIER3,
ZNF451, HAUS3, RP1-168P16.3, SINHCAF, FBXW7, ATP5PDP4, SRSF3, KMT2C, ADAM10, CARD8, SP4, ZFC3H1, PROX2, RC3H1, QKI, AGPAT4, BCLAF1, INPP5D, PRPF40A, PTBP3, KDM5A, WDR27, ZNF430, UBR4, ZMYM5,
RASA1, RASA2, ARID2, CCDC186, ADD3, RP4-633H17.2, NRDC, RP11-705C15.2, WDR11, SCAF8, ANKRD36C, ATF7IP, VPS13A, ENTPD4, ZIK1, ZNF225, IGF2BP2, RNF38, ZNF182, RP11-354B3.1, ZNF154, CTD-2561J22.2, RAG1, SRSF11, ATRX
